BH2 domain binding (GO:0051433)
Mus musculus, miEAA, GO Annotations indirect mature

microRNAs (3):
mmu-miR-26a-5p, mmu-miR-17-5p, mmu-miR-15a-5p
